Organism: Candida albicans SC5314
Source: Gene Ontology annotations
Aspect: molecular function
Evidence codes: IEA electronic annotation

Genes annotated directly (2):
- CAALFM_C406230CA (apyrase): enables, IEA
- GDA1 (guanosine diphosphatase): enables, IEA

GO term: ADP phosphatase activity
Catalysis of the reaction: ADP + H2O = AMP + phosphate + H+.
Identifier: GO:0043262
Synonyms: adenosine-diphosphatase activity
Parent terms: is a nucleoside diphosphate phosphatase activity
